cholesterol transfer activity
Homo sapiens, Harmonizome dataset GO Molecular Function Annotations 2023

Link: http://amigo.geneontology.org/amigo/term/GO:0120020
Set type: molecular function
Association: gene-molecular function associations from curated gene annotations
Measurement: association by literature curation

Genes (19):
- APOA2 (apolipoprotein A2)
- APOB (apolipoprotein B)
- ABCG1 (ATP binding cassette subfamily G member 1)
- PLTP (phospholipid transfer protein)
- GRAMD1C (GRAM domain containing 1C)
- GRAMD1A (GRAM domain containing 1A)
- OSBPL2 (oxysterol binding protein like 2)
- ABCA1 (ATP binding cassette subfamily A member 1)
- STARD5 (StAR related lipid transfer domain containing 5)
- APOA1 (apolipoprotein A1)
- MTTP (microsomal triglyceride transfer protein)
- STARD4 (StAR related lipid transfer domain containing 4)
- ABCG8 (ATP binding cassette subfamily G member 8)
- APOA4 (apolipoprotein A4)
- GRAMD1B (GRAM domain containing 1B)
- TSPO (translocator protein)
- CETP (cholesteryl ester transfer protein)
- ABCG5 (ATP binding cassette subfamily G member 5)
- NPC2 (NPC intracellular cholesterol transporter 2)
